Organism: Homo sapiens
Source: Harmonizome dataset InterPro Predicted Protein Domain Annotations
Set type: protein domain
Association: protein-protein domain associations by sequence similarity to domain signatures
Measurement: association by computational motif search

Genes (7):
- EDEM1 (ER degradation enhancing alpha-mannosidase like protein 1)
- EDEM2 (ER degradation enhancing alpha-mannosidase like protein 2)
- EDEM3 (ER degradation enhancing alpha-mannosidase like protein 3)
- MAN1A1 (mannosidase alpha class 1A member 1)
- MAN1A2 (mannosidase alpha class 1A member 2)
- MAN1B1 (mannosidase alpha class 1B member 1)
- MAN1C1 (mannosidase alpha class 1C member 1)

Set: Glycoside hydrolase, family 47
Link: https://www.ebi.ac.uk/interpro/entry/IPR001382
